# SKI (SKI proto-oncogene)

Organism: Homo sapiens
Source: TFLink, small-scale evidence

Targets (2):
- MDM2 (MDM2 proto-oncogene): chromatin immunoprecipitation assay, inferred by curator [GTRD, TRRUST]; PMID 22411991, 29087512, 27924024
- FHL2 (four and a half LIM domains 2): inferred by curator [TRRUST]; PMID 14583455, 29087512
